Organism: Canis lupus familiaris
Source: Gene Ontology annotations
Aspect: biological process
Evidence codes: IBA biological aspect of ancestor; IEA electronic annotation

Genes annotated directly (3):
- COL13A1 (collagen type XIII alpha 1 chain): involved in, IEA
- ERMN (ermin): involved in, IBA; IEA
- FOXF1 (forkhead box F1): involved in, IEA

Further genes annotated to more specific terms (26):
- BMP4 (bone morphogenetic protein 4)
- BTBD7 (BTB domain containing 7)
- COL4A1 (collagen type IV alpha 1 chain)
- CTSH (cathepsin H)
- DLL4 (delta like canonical Notch ligand 4)
- EDNRA (endothelin receptor type A)
- ENG (endoglin)
- EPHA2 (EPH receptor A2)
- FGF1 (fibroblast growth factor 1)
- FGF10 (fibroblast growth factor 10)
- GDF2 (growth differentiation factor 2)
- HS3ST3A1 (heparan sulfate-glucosamine 3-sulfotransferase 3A1)
- LHX1 (LIM homeobox 1)
- LOC489516 (heparan sulfate glucosamine 3-O-sulfotransferase 3B1)
- MET (MET proto-oncogene, receptor tyrosine kinase)
- MKS1 (MKS transition zone complex subunit 1)
- NRARP (NOTCH regulated ankyrin repeat protein)
- PKD2 (polycystin 2, transient receptor potential cation channel)
- PKHD1 (PKHD1 ciliary IPT domain containing fibrocystin/polyductin)
- RASIP1 (Ras interacting protein 1)
- SEMA3E (semaphorin 3E)
- SFRP2 (secreted frizzled related protein 2)
- SOX9 (SRY-box transcription factor 9)
- TBX2 (T-box transcription factor 2)
- TIE1 (tyrosine kinase with immunoglobulin like and EGF like domains 1)
- WT1 (WT1 transcription factor)

GO term: morphogenesis of a branching structure
The process in which the anatomical structures of branches are generated and organized. A branch is a division or offshoot from a main stem. Examples in animals would include blood vessels, nerves, lymphatics and other endothelial or epithelial tubes.
Identifier: GO:0001763
Synonyms: branching morphogenesis
Parent terms: is a anatomical structure morphogenesis; is a multicellular organismal process
Child terms with annotated genes: morphogenesis of a branching epithelium (26)
